# Human adenovirus 7 pol

Organism: Homo sapiens
Source: Enrichr library Virus-Host PPI P-HIPSTer 2020
Set type: human proteins that interact, or are predicted to interact, with a virus or viral protein
Resource: http://phipster.org/

Genes (15):
- NME7 (NME/NM23 family member 7)
- YWHAZ (tyrosine 3-monooxygenase/tryptophan 5-monooxygenase activation protein zeta)
- DLD (dihydrolipoamide dehydrogenase)
- ATM (ATM serine/threonine kinase)
- SUMO1 (small ubiquitin like modifier 1)
- CDK2 (cyclin dependent kinase 2)
- SUMO2 (small ubiquitin like modifier 2)
- VCAM1 (vascular cell adhesion molecule 1)
- TUBA1A (tubulin alpha 1a)
- PSMD4 (proteasome 26S subunit ubiquitin receptor, non-ATPase 4)
- GSK3B (glycogen synthase kinase 3 beta)
- NME8 (NME/NM23 family member 8)
- GRB2 (growth factor receptor bound protein 2)
- SRC (SRC proto-oncogene, non-receptor tyrosine kinase)
- EGFR (epidermal growth factor receptor)
